Organism: Xenopus tropicalis
Source: Gene Ontology annotations
Aspect: molecular function
Evidence codes: IBA biological aspect of ancestor; IEA electronic annotation

Genes annotated directly (1):
- pdxk: enables, IEA; IBA

GO term: pyridoxal kinase activity
Catalysis of the reaction: ATP + pyridoxal = ADP + pyridoxal 5'-phosphate.
Identifier: GO:0008478
Parent terms: is a kinase activity; is a phosphotransferase activity, alcohol group as acceptor
